BARX1 (BARX homeobox 1)
Homo sapiens, ChEA3 tissue library, ovary

Content: genes co-expressed with the factor in samples of this tissue

Co-expressed genes (300):
SP9, SPNS2, NPPC, SCIN, NKX6-3, GALNT14, FIBCD1, DMRTA2, FAM47B, ADAM21, C12orf75, MSX2, NDUFB4P8, HAVCR1, DNER, FXYD2, RPL7AP28, IGFBP7, AKR1B1, ADGRG6, OGFRL1, KLHL13, OTUB2, ATP5PBP2, SRGN,
SNX10, KCNIP1, EREG, OPN3, ADAM9, NALF1, AC008427.2, NKX2-4, RP11-402G3.3, NPNT, AC010970.2, BICC1, PAQR5, FXYD6-FXYD2, FAT1, SLC2A13, GDF15, GLS, ACO1, NPM2, ITGB1, POU3F2, GLRB, GALNT11, SPNS3,
ITGAV, ACOT9, SLC16A4, SLC39A10, CYTL1, COL4A1, CRYZ, TGFA, PURG, CXCL5, IL6, IFNWP19, CNTNAP1, UBASH3B, RELN, RPL23AP10, CRIM1, CDKN1A, SLC1A1, VSTM2B, ACBD5, HKDC1, TLL2, SEMA4F, PGAM1,
FAS, BNIP3, MICU1, WSCD1, CA5B, BFSP1, GPX7, POU3F3, CLTRN, AK5, IKBIP, SERP2, RIMBP3C, PFKFB3, TNFRSF10B, GINM1, TRNP1, NF2, P4HA1, TMEM233, POGLUT2, PON2, CDC50A, HDGFP1, AP1S2,
HSBP1, P3H2, SH2D5, RAB9A, HOXA10, RPS15P9, CDKN2AIP, GGT4P, WWC2, SMTNL2, NQO1, TMEM178B, EML1, ULBP2, IDE, GULP1, ZNF816-ZNF321P, AC007325.4, EPAS1, APP, RDH10, TFAP2B, HSPA4L, F2R, EPDR1,
SFRP1, LAMA1, TMED5, GDA, GCNT2P1, LANCL1, NCOA4, ITGB3, PPIAL4C, MYOF, SLC15A4, SPP1, REEP3, PCDH20, TLCD4, CTD-2207O23.10, LRATD2, SPAG1, RP11-427E4.1, PLCXD2, KIFBP, RAB32, EDIL3, VEZT, BMP6P1,
PPP2R5B, TM2D2, MRC2, SPRING1, PADI3, B4GAT1, LOXL2, DNASE1L1, RNF182, SSC4D, DDIT4, GAS2L3, HOXA9, COPS4, RP1-169K13.3, CRYAB, IGLVV-58, ABCA3, NEBL, MTRNR2L1, MED28P1, LGALS1, POFUT4, ZNF702P, DPY19L1,
PAM, RGS20, OPTN, SLCO4A1, RNASET2, EIF4A2P2, PEG10, MINDY3, RP11-111F5.2, FAM199X, HOXA10-HOXA9, TUBB3, PRKAA2, KRT83, RHOB, TNFRSF11B, UBTD1, KAAG1, PRDX3, VCAN, LDHA, AK4P3, IQCJ-SCHIP1, PVR, LDAF1,
EBI3, SLC16A6, NOG, QPCT, GLUD1, ADGRE1, TPM1, PNMA2, RGS5, HACD3, TNFRSF10D, GLRX3, USH1C, HHAT, HPSE, MTMR6, KIAA0319L, SGPP1, C10orf55, LITAF, SRP68P1, STMN3, PITX3, SEC23A, HPS5,
GABARAPL1, MATCAP2, DCPH1, PLPP1, MRPS21P3, TMEM50A, CD24, HMSD, DPYSL2, CEACAMP5, SLC4A7, NID2, PCYOX1, UXS1, OSTM1, BDNF, HOXA1, PRAC2, RPS27L, ANKRD46, MINPP1, TERF1P5, JPT2, STC1, LAMB1,
ANKRD2, DUSP5, RP11-356M20.1, ALCAM, ISCU, PLEKHA1, AL513122.1, PROCR, TM4SF18, PTPRM, COMMD8, TAF13, MICU3, APBB1IP, P4HA2, DRAM1, ATP5MK, KLHL36, AMIGO2, GPRIN2, PDGFC, LL22NC03-30E12.13, DOCK1, KRT27, SNX18P26,
KATNAL1, IGLVIV-59, PTTG1IP, PFKP, SLC26A2, DENND5A, UBA6, C18orf32, CAV2, ATOSB, RP11-205A8.3, C1DP1, SLC18A3, FAM86B2, REEP2, AF146191.1, ASCL5, HOXA11, MYO1D, TMEFF1, ARSB, F2RL2, RP11-448K10.1, HMX2, LAMC1
